Fusarium oxysporum f. sp. lycopersici: curated Gene Ontology annotations
Source: UniProt-GOA
Evidence codes: EXP inferred from experiment; IDA direct assay

effector-mediated perturbation of host innate immune response by symbiont (biological process, GO:0140404)
- SIX3 (Secreted in xylem 3): involved in, EXP PMID:15672814; involved in, EXP PMID:18464895; involved in, EXP PMID:19228334
- SIX6 (Secreted in xylem Six6): involved in, EXP PMID:24313955
- C0LT61 (Six5): involved in, EXP PMID:25967461; involved in, EXP PMID:29481865
- six1 (Secreted in xylem 1): involved in, EXP PMID:15672814; involved in, EXP PMID:18464895; involved in, EXP PMID:25740416

symbiont-mediated disruption of host cell wall (biological process, GO:0052009)
- XYL2 (Beta-xylanase): involved in, EXP PMID:20507493

host cell (cellular component, GO:0043657)
- SIX3: located in, EXP PMID:23596453
- six1: located in, EXP PMID:23596453

host cell cytoplasm (cellular component, GO:0030430)
- SIX6: located in, EXP PMID:24313955

host cell cytosol (cellular component, GO:0044164)
- SIX3: located in, EXP PMID:23596453

host cell nucleus (cellular component, GO:0042025)
- SIX3: located in, EXP PMID:23596453
- SIX6: located in, EXP PMID:24313955

host cell plasma membrane (cellular component, GO:0020002)
- six1: located in, IDA PMID:25740416

plasmodesma (cellular component, GO:0009506)
- SIX3: located in, EXP PMID:29481865
- C0LT61: located in, EXP PMID:29481865
